GO term: T cell lineage commitment
Species: Macaca mulatta
Database: Gene Ontology annotations
Description: The process in which a lymphoid progenitor cell becomes committed to becoming any type of T cell.
Identifier: GO:0002360
Synonyms: T lymphocyte lineage commitment; T-cell lineage commitment; T-lymphocyte lineage commitment
Parent terms: is a cell fate commitment; part of T cell differentiation
Child terms with annotated genes: alpha-beta T cell lineage commitment (9); CD4-positive or CD8-positive, alpha-beta T cell lineage commitment (9)
Aspect: biological process
Evidence codes: IEA electronic annotation

Genes annotated directly (1):
- FOXN1 (forkhead box N1): involved in, IEA

Further genes annotated to more specific terms (10):
BATF, IL6, IRF4, MTOR, RHOA, SHH, SLAMF6, SPN, TBX21, TOX
